Organism: Danio rerio
Source: Gene Ontology annotations
Aspect: cellular component
Evidence codes: IBA biological aspect of ancestor; IEA electronic annotation

Genes annotated directly (4):
- si:ch211-137a8.2 (si:ch211-137a8.2): part of, IEA
- sun2 (Sad1 and UNC84 domain containing 2): part of, IBA
- syne3 (spectrin repeat containing, nuclear envelope family member 3): part of, IBA
- sun1b (Sad1 and UNC84 domain containing 1b): part of, IBA

GO term: meiotic nuclear membrane microtubule tethering complex
A nuclear membrane protein complex which connects the nuclear outer and inner membranes together, and links links the nuclear lumen to cytoplasmic microtubules during meiosis.
Identifier: GO:0034993
Synonyms: LINC complex; LInker of Nucleoskeleton and Cytoskeleton complex; SUN-KASH complex
Parent terms: is a nuclear membrane microtubule tethering complex; part of microtubule organizing center attachment site
